Organism: Caenorhabditis elegans
Source: WormEnrichr library Coexpression Predicted GO Biological Process 2018
Set type: genes predicted for the term from their co-expression with genes already linked to it

Genes (126):
- aat-3 (Large neutral amino acids transporter small subunit 1)
- abl-1 (F-actin binding domain-containing protein;Tyrosine-protein kinase;Tyrosine-protein kinase abl-1)
- alg-2 (Protein argonaute-1)
- amx-1 (Lysine-specific histone demethylase 1B homolog)
- arf-1 (ADP-ribosylation factor 1-like 2)
- bra-1 (MYND-type domain-containing protein)
- cam-1 (Tyrosine-protein kinase receptor cam-1)
- capg-2 (CAP-G condensin subunit)
- cbp-1 (Protein cbp-1)
- cdc-25.2 (M-phase inducer phosphatase;M-phase inducer phosphatase cdc-25.2)
- cdh-3 (Cadherin-3)
- cdh-4 (Cadherin-4)
- cdl-1 (Histone RNA hairpin-binding protein)
- ced-11 (Protein ced-11)
- ceh-20 (Homeobox protein ceh-20)
- cfz-2 (Frizzled-2)
- chd-3 (Chromodomain-helicase-DNA-binding protein 3 homolog)
- cht-1 (putative endochitinase)
- clec-78 (C-type LECtin)
- cnt-2 (Arf-GAP with ANK repeat and PH domain-containing protein cnt-2)
- coh-1 (Rad21/Rec8-like protein C-terminal eukaryotic domain-containing protein;Rad21_Rec8 domain-containing protein)
- crb-1 (uncharacterized protein)
- cya-1 (G2/mitotic-specific cyclin-A1)
- cyy-1 (Cyclin-Y)
- dlg-1 (Disks large homolog 1)
- dpff-1 (Zinc finger protein dpff-1)
- dpy-22 (Mediator of RNA polymerase II transcription subunit 12)
- dpy-27 (Chromosome condensation protein dpy-27)
- dsh-2 (DiSHevelled related)
- ebax-1 (SWIM-type domain-containing protein)
- efl-1 (E2F/DP family winged-helix DNA-binding domain-containing protein)
- efn-4 (Ephrin-4)
- egl-26 (Egg-laying defective protein 26)
- egl-46 (Transcription factor egl-46)
- elks-1 (ELKS/RAB6-interacting/CAST family member 2)
- emb-5 (Suppressor of Ty 6 homolog)
- eor-2 (EOR-2)
- epg-2 (Ectopic P granules protein 2)
- epg-7 (Autophagy-related protein 11 C-terminal domain-containing protein)
- eya-1 (Protein phosphatase eya-1)
- F14B4.1 (EGF-like domain-containing protein)
- F33H2.3 (Acidic leucine-rich nuclear phosphoprotein 32-related protein 1)
- F40F4.7 (N-terminal methionine N(alpha)-acetyltransferase NatE)
- F47G4.4 (WD_REPEATS_REGION domain-containing protein)
- flh-1 (FLYWCH transcription factor 1)
- flh-3 (FLYWCH transcription factor 3)
- gei-4 (BZIP domain-containing protein)
- gfi-3 (Protein gfi-3)
- git-1 (Arf-GAP domain-containing protein)
- grdn-1 (Girdin homolog)
- ham-3 (SWI/SNF chromatin-remodeling accessory subunit 1)
- hbl-1 (C2H2-type domain-containing protein;Hunchback-like protein)
- hcp-6 (Condensin-2 complex subunit hcp-6)
- hel-1 (Spliceosome RNA helicase DDX39B homolog)
- hid-1 (Protein HID1)
- hlh-2 (Helix-loop-helix protein hlh-2)
- hmg-1.2 (High mobility group protein 1.2)
- hmp-1 (Alpha-catenin-like protein hmp-1;Vinculin)
- hsp-3 (Heat shock 70 kDa protein C)
- hst-6 (Heparan-sulfate 6-O-sulfotransferase)
- K05C4.9 (Protein zyg-11 homolog B)
- K11G12.6 (Lipase maturation factor)
- kin-32 (Inactive tyrosine-protein kinase kin-32)
- lam-1 (Laminin subunit beta-1)
- lam-2 (Laminin-like protein lam-2)
- ldb-1 (LIM domain-binding protein 1;LIM interaction domain-containing protein)
- let-413 (PDZ domain-containing protein;Protein Scribble homolog let-413)
- let-526 (ARID domain-containing protein)
- lgl-1 (Lethal giant larvae homologue 2 domain-containing protein)
- lin-12 (lin-12/Notch intracellular domain)
- lin-53 (putative histone-binding protein lin-53)
- lrk-1 (Leucine-rich repeat serine/threonine-protein kinase 1)
- mab-20 (Semaphorin-2A)
- magi-1 (Guanylate kinase;Membrane-associated guanylate kinase, WW and PDZ domain-containing protein 2;PDZ domain-containing protein)
- mcm-7 (DNA replication licensing factor MCM7)
- mec-8 (RRM domain-containing protein)
- myrf-2 (Myelin regulatory factor homolog 2, N-terminal)
- noca-1 (Non-centrosomal microtubule array protein 1)
- nono-1 (NOPS domain-containing protein;RRM domain-containing protein)
- nrde-3 (Nuclear RNAi defective-3 protein)
- pak-1 (Serine/threonine-protein kinase pak-1)
- pap-1 (Poly(A) polymerase)
- pat-3 (Integrin beta pat-3)
- pbrm-1 (Bromo domain-containing protein;HMG box domain-containing protein)
- pcn-1 (Proliferating cell nuclear antigen)
- peli-1 (Protein pellino)
- pix-1 (SH3 domain-containing protein)
- pkn-1 (protein kinase C)
- ptrn-1 (Patronin (microtubule-binding protein) homolog)
- R09E10.5 (uncharacterized protein)
- ric-8 (Chaperone ric-8;Synembryn;Synembryn-A)
- rnr-2 (Ribonucleoside-diphosphate reductase small chain)
- rpa-1 (putative replication factor A 73 kDa subunit)
- sax-3 (Protein sax-3)
- sdc-1 (C2H2-type domain-containing protein;Zinc finger protein sdc-1)
- sdn-1 (Syndecan;putative syndecan)
- set-1 (Histone-lysine N-methyltransferase set-1;SET domain-containing protein)
- sex-1 (Steroid hormone receptor family member cnr14)
- sli-1 (E3 ubiquitin-protein ligase CBL)
- sma-1 (Spectrin beta chain)
- snfc-5 (SWI/SNF Subunit INI1 DNA binding domain-containing protein)
- soap-1 (HEAT repeat-containing protein 5B)
- sop-2 (Polycomb protein sop-2;SAM domain-containing protein)
- sor-1 (Sop-2-related protein 1)
- spc-1 (Spectrin alpha chain)
- spr-3 (Suppressor of presenilin protein 3)
- spr-4 (Suppressor of presenilin protein 4)
- src-1 (Tyrosine protein-kinase src-1)
- sup-26 (RRM domain-containing protein)
- syd-2 (Liprin-alpha)
- syg-2 (Nephrin;Synaptogenesis protein syg-2)
- tam-1 (RING-type domain-containing protein)
- tba-1 (Tubulin alpha chain)
- ten-1 (EGF-like domain-containing protein;Teneurin-1;Tox-GHH domain-containing protein)
- toca-1 (Transducer of Cdc42-dependent actin assembly protein 1 homolog)
- tol-1 (TIR domain-containing protein)
- tsp-21 (Tetraspanin-21)
- unc-37 (Transcription factor unc-37)
- unc-40 (Netrin receptor unc-40)
- unc-84 (Nuclear migration and anchoring protein unc-84)
- vab-1 (Ephrin receptor 1)
- vang-1 (Vang-like protein)
- vav-1 (Protein vav;Protein vav-1)
- wdr-5.1 (WD repeat-containing protein wdr-5.1)
- wts-1 (Serine/threonine-protein kinase WARTS homolog)
- zen-4 (Kinesin-like protein)

Gene list: negative regulation of cell migration (GO:0030336)
